GOBP_CUT_CATABOLIC_PROCESS
Mus musculus, MSigDB 2026.2.Mm, GO biological process

CUT catabolic process

Exact source: GO:0071034

Members (5):
Dis3 Exosc10 Exosc2 Exosc3 Zcchc7
